# cytochrome complex

Organism: Pseudomonas aeruginosa PAO1
Source: Gene Ontology annotations
Aspect: cellular component
Evidence codes: IBA biological aspect of ancestor; IEA electronic annotation

A protein complex in which at least one of the proteins is a cytochrome, i.e. a heme-containing protein involved in catalysis of redox reactions.

Genes annotated directly (2):
- cioA (cyanide insensitive terminal oxidase): part of, IEA; IBA
- cioB (cyanide insensitive terminal oxidase): part of, IBA

Further genes annotated to more specific terms (5):
coIII, coxA, cyoC, cyoD, PA4430

Identifier: GO:0070069
Parent terms: is a catalytic complex
Child terms with annotated genes: cytochrome o ubiquinol oxidase complex (2); respiratory chain complex III (1); respiratory chain complex IV (2)
